# down GCH

Organism: Homo sapiens
Source: Enrichr library Enrichr Users Contributed Lists 2020
Set type: gene lists contributed by users
Resource: https://maayanlab.cloud/Enrichr

Genes (478):
MUC1, CSTF2, BLMH, BCAS2, TRA2B, FIGNL1, NUP54, CEP55, BCL2L12, PRR11, RBM28, RPA1, INTS2, SNRPA, MELK, CARHSP1, CKAP5, AFG2B, DAZAP1, SYTL4, RUMY1, PARVB, S100A2, CPAP, PIGA,
GAS5, TMEM14DP, ASNS, WBP11, SAC3D1, HMBS, EXOSC3, NOC3L, BRI3BP, AURKA, PSMA7, HNRNPH3, KIF20B, SMARCC1, CDC25B, SUB1, FERMT1, XPOT, TBC1D1, RRP7BP, TTK, FBXO45, EIF1AX, TUBGCP3, MDN1,
MTAP, G2E3, E2F7, MCMBP, WWTR1, SLC30A9, CENPN, PRC1, GNAI3, NUP62, IPO11, PCMT1, LMNA, FANCD2, PSMD11, DHFR, PSMB6, NUSAP1, DNAJC9, FOXRED1, FANCL, ATAD3A, TAF5L, SRRM1, PDSS1,
DSG2, INSIG1, ENOPH1, DROSHA, THOC7, NCAPG2, CCDC22, POLE3, CREB1, MCM2, EXOSC2, GPR180, GUF1, SNRPC, GLRX3, IGF1R, ARHGAP19, BLM, CEP128, FSBP, HMGB1, SRSF10, CHAF1A, PSMA2, SMC1A,
BUB3, DENND1A, ILF3, TRA2A, DEF8, TYMS, GTSE1, CENPW, G3BP1, CCNB2, ATAD3B, PLK4, CDK2, CDCA7, COMMD4, EFHD2, DSN1, NUP205, MRPL19, CDC123, CCT5, MRTO4, EEF2K, IQGAP3, ABCE1,
USP39, POC1A, PSMB2, CBX5, GABPB1, MNS1, TMEM14B, RGS10, CDC6, TMPO, HNRNPF, CENPE, BUB1, UBR5, NFATC2IP, RFC3, KLHDC3, KPNA2, KIF2C, HNRNPAB, MAD2L1, ATAD2, MCM6, FGFR1OP2, BAIAP2L1,
EIF2S2, CDCA5, RBM15, LRR1, RPP30, OXCT1, VDAC3, TMEM14EP, CAD, COQ3, STIL, RACGAP1, PCNA, HMMR, NUP155, METAP1, RRM1, NUDT21, MTHFD2, PTTG3P, STRN, SKA2, NAE1, MED21, IPO5,
NUP50, ANP32E, PTTG2, GMNN, DTL, RBM27, MBNL1, ISOC1, CKS1B, SHKBP1, MOCOS, RAN, PXK, SP3, RFC1, HNRNPU, CKS2, PARPBP, DBI, MCM3, RIF1, TARDBP, MRPL11, UHRF1, SF1,
LSM14A, EIF4E, HAT1, PSMA3, RFC2, ILF2, FAM111A, UBE2T, CSE1L, NAA15, AFG2A, ZNF185, UPF2, BARD1, HNRNPA3, SNRPD3, HAUS2, TCERG1, LRRN4, AHCYL1, KHDRBS1, RAD21, UBE2I, BCCIP, DCPS,
DEK, FTSJ1, GINS1, DTYMK, SMCHD1, RRP1B, KIF11, CLN6, CDCA3, SLCO3A1, NTMT1, GEMIN2, ABCB10, DNMT1, PDS5B, ARL6IP6, CEP57, USP1, PAK1IP1, TIPE1, TIMELESS, PRPS2, CCNA2, TPX2, CDC5L,
RPF2, XPO1, PPP2R5C, CIT, DNA2, PLEK2, TRMT5, EIF4EBP1, IPO9, NUP153, UBE2J1, RPA3, PRPF31, PSMC6, CTNNAL1, PRKDC, YEATS4, STAG1, CPSF7, CHD1, ATP6V1G2, MED30, DHFR2, RBMX, ZNF207,
SMS, THOC1, RUMY4, SRSF2, EPB41L2, POLE2, TUBB, PSMD12, MRPL39, RUMY2, CEP76, CENPF, DDX39A, SUV39H2, HNRNPD, LRRC58, SFN, EIF1AY, GPT2, SUMO3, TMSB15A, RRM2, TSEN15, CSDE1, DNM1L,
ANKRD11, SYNCRIP, CENPK, MSH2, NUP88, DONSON, MAGOH, PARP2, CBX3, CCDC124, CDCA2, MLH1, KNTC1, MRPL3, MCM7, PBK, LUC7L3, DUT, POLD1, MRPL9, RAD51AP1, HELLS, CDCA7L, PAICS, RCC1,
ANLN, FEN1, RNASEH1, ORC2, BORA, PSAT1, KCTD9, TOP2A, PROM2, CDC25C, SAE1, CTDSPL2, GLS, DENR, TUBB4B, TAF9B, CPSF2, ANKRD27, NIN, FKBP4, FBXO5, NUCKS1, SRSF3, U2SURP, PSIP1,
NAP1L1, TAB2, PARP1, ANAPC1, DDX21, CCNB1, DKC1, LSM3, CHEK1, KPNB1, SMC6, GEMIN4, HNRNPR, PLAGL1, RFC4, DNAJC2, TRMU, SLBP, NETO2, SHCBP1, HSP90B2P, TIPIN, EXOSC8, EIF5, PTTG1,
POLR2E, SREK1, RBBP7, ORC6, B3GNT5, KIF18A, GINS3, TRIP13, RRP7A, ZWINT, ESPL1, HSP90B1, NUP107, CDKN3, TMEM106C, HNRNPH1, NUDT15, SNRPE, UBTF, EZH2, STMN1, EMG1, NUP93, KHSRP, DBF4,
POLR2B, ZWILCH, DCK, PDS5A, RNF126, SMC4, RPS6KA3, HMGB2, DNTTIP1, ACTL6A, METTL17, RANGAP1, STAG2, CHORDC1, OIP5, SNRPA1, CALR, DLGAP5, TDP1, AK2, SNW1, PSMG1, UBP1, ANAPC5, NCKAP1,
GINS2, LSM2, SNRPB2, KIF2A, PDCD5, RUMY3, BRCA1, PXMP2, SRSF7, METTL21A, SKP2, PAXIP1, CNOT1, CTCF, HAUS6, NDE1, CDC20, QKI, KIF23, SMC3, GMPS, SMC2, ATAD3C, POLE, GGH,
TSR1, CPSF6, CACYBP, SRSF1, TMEM14C, KATNA1, CTBP2, LMNB2, MIS18A, ECT2, SERBP1, EPCAM, NSMCE4A, SNRPD1, TOPBP1, CDK1, UMPS, CDC7, SEMA6D, NAV3, HMGB3, APPL1, CHAC2, FANCI, SNRPB,
NOL9, MAL, NCAPG
